GO term: methylenetetrahydrofolate reductase (NADPH) activity
Species: Xenopus laevis
Database: Gene Ontology annotations
Description: Catalysis of the reaction: (6S)-5-methyl-5,6,7,8-tetrahydrofolate + NADP+ = (6R)-5,10-methylene-5,6,7,8-tetrahydrofolate + NADPH + H+.
Identifier: GO:0106313
Parent terms: is a methylenetetrahydrofolate reductase [NAD(P)H] activity
Aspect: molecular function
Evidence codes: IEA electronic annotation

Genes annotated directly (2):
- mthfr.S (methylenetetrahydrofolate reductase (NAD(P)H) S homeolog): enables, IEA
- mthfr.L (methylenetetrahydrofolate reductase (NAD(P)H) L homeolog): enables, IEA
